240min_BMP4 vs ctrl_hESC (Human) [19664995]
Homo sapiens, Harmonizome dataset SILAC Phosphoproteomics Signatures of Differentially Phosphorylated Proteins for Protein Ligands

Study: PMID:19664995
Set type: ligand (protein) perturbation
Association: protein-ligand (protein) associations by differential phosphorylation of protein following treatment of cells with ligand
Measurement: protein phosphorylation by SILAC

Increased phosphorylation (226):
NOPCHAP1, BAIAP2L1, SSRP1, SDAD1, KLC4, SPRY4, MYCBP2, AKAP12, BCL9L, RBM39, G3BP1, SAMD4A, FLNC, GPATCH2L, PDPK1, HAUS6, RNPEP, KRT13, OCLN, PXN, ZNF185, SEC16A, AMBRA1, CARHSP1, SF3A1,
GSK3B, PTPN13, RIPOR2, ARHGEF6, AKIRIN2, HEXIM2, NES, YBX1, RPRD1B, RELCH, PIMREG, GSE1, TBC1D15, SSBP3, MDN1, SOWAHC, PI4K2A, RPLP1, SLBP, MDM2, LARP7, NEDD4L, SH3BP4, ERCC5, VGLL4,
SORBS1, AAK1, MASTL, RPRD2, MARK2, SSB, ANKS1A, POLE4, HNRNPC, EEF1D, MRTFA, WASHC2A, ANKZF1, KIF11, C9orf78, CTR9, PLEKHG3, MYL9, PALM2AKAP2, CAAP1, ESF1, RRM2, MAP4K4, NHERF1, JPT1,
AGAP1, TBC1D4, MFAP1, EEF1B2, SMG9, UBE4B, BRAP, PHF8, BAG3, LARP1, LMO7, GIGYF2, USO1, CNOT12, FLII, ANKIB1, PKN1, LUZP1, PKP3, RPUSD2, PHACTR4, PPP6R3, STK24, TLE4, NCOA2,
ARHGAP35, PIAS2, BRIP1, PLPP3, PCM1, AFDN, MED24, LATS1, PYGO2, ALKBH5, ZMYM4, HIRIP3, DUT, CLASP2, CD2AP, LMNA, TP53, HELB, ZC3HAV1, ADGRA1, PNKP, CGN, EEF2K, RP1, SMTN,
GGNBP2, MID1, ZNRF2, VRK3, TPI1, CEBPZ, DYRK1B, TGOLN2, NUCKS1, SALL2, AHNAK, LIN54, RUNX1T1, RRP1B, PWP1, CHTF18, BYSL, DOCK7, CALD1, SORBS3, CARMIL1, RANBP2, EIF4B, HNRNPDL, MAP4,
CTNND1, MARCKS, SPP1, TBC1D5, PTGES3, NRBP1, WRNIP1, TLE1, CDYL, TFAP2C, RIOK1, NAP1L4, CDK2, RRP12, DTL, CHCHD3, RERE, GTPBP1, RASAL2, ANAPC1, MAPK1IP1L, NACA, KLC2, ENAH, EIF3J,
PLEC, CDC42EP1, NUCLEOLIN, MICALL2, RFX7, OSBPL10, PUM2, WDR44, CCDC180, SPTBN1, TLE3, CASC3, STRIP1, AKT1S1, PCYT1A, PDLIM1, CTNNA1, ATRIP, TK1, SF1, RB1CC1, ADD1, NAV2, DNMT1, CIT,
TJP1, FNBP1, SF3B2, MACF1, KLC1, PAK1, CNOT2, PPM1H, PTPN14, RALBP1, DCP1A, SKIC2, CAMSAP2, TLK1, TNIK, PKM, RBMS2, ABLIM1, H1-4, DPF2, CHEK1, ZC3H18, WEE1, RBL1, USP24,
SIN3A

Decreased phosphorylation (114):
- ADAR (adenosine deaminase RNA specific)
- ADRM1 (ADRM1 26S proteasome ubiquitin receptor)
- ADSL (adenylosuccinate lyase)
- ARHGAP23 (Rho GTPase activating protein 23)
- ARID2 (AT-rich interaction domain 2)
- ATXN7L3 (ataxin 7 like 3)
- BACC1 (BPTF associated chromatin complex component 1)
- BAG4 (BAG cochaperone 4)
- BAHD1 (bromo adjacent homology domain containing 1)
- BICRA (BRD4 interacting chromatin remodeling complex associated protein)
- BRD1 (bromodomain containing 1)
- CCDC137 (coiled-coil domain containing 137)
- CCDC8 (coiled-coil domain containing 8 subunit of 3M complex)
- CCNYL1 (cyclin Y like 1)
- CDC16 (cell division cycle 16)
- CDC6 (cell division cycle 6)
- CDCA5 (cell division cycle associated 5)
- CECR2 (CECR2 histone acetyl-lysine reader)
- CHD7 (chromodomain helicase DNA binding protein 7)
- CLDN6 (claudin 6)
- COPS3 (COP9 signalosome subunit 3)
- CPSF4 (cleavage and polyadenylation specific factor 4)
- CSTF2T (cleavage stimulation factor subunit 2 tau variant)
- CTDSPL2 (CTD small phosphatase like 2)
- DBF4 (DBF4-CDC7 kinase regulatory subunit)
- DHX29 (DExH-box helicase 29)
- DMAP1 (DNA methyltransferase 1 associated protein 1)
- DSG2 (desmoglein 2)
- DYRK2 (dual specificity tyrosine phosphorylation regulated kinase 2)
- EIF4G2 (eukaryotic translation initiation factor 4 gamma 2)
- EMSY (EMSY transcriptional repressor, BRCA2 interacting)
- EP300 (EP300 lysine acetyltransferase)
- EPC2 (enhancer of polycomb 2)
- ESS2 (ess-2 spliceosome associated protein)
- FBXO28 (F-box protein 28)
- FSAF1 (40S small subunit processome assembly factor 1)
- FUBP1 (far upstream element binding protein 1)
- GAL (galanin and GMAP prepropeptide)
- GOLGA4 (golgin A4)
- HEATR6 (HEAT repeat containing 6)
- INO80B (INO80 complex subunit B)
- JARID2 (jumonji and AT-rich interaction domain containing 2)
- KIF22 (kinesin family member 22)
- KMT2D (lysine methyltransferase 2D)
- KYAT3 (kynurenine aminotransferase 3)
- L1TD1 (LINE1 type transposase domain containing 1)
- LAD1 (ladinin 1)
- LAS1L (LAS1 like ribosome biogenesis factor)
- LIN28A (lin-28 RNA binding posttranscriptional regulator A)
- LIN52 (lin-52 DREAM MuvB core complex component)
- LMNB2 (lamin B2)
- LRCH4 (leucine rich repeats and calponin homology domain containing 4)
- LRWD1 (leucine rich repeats and WD repeat domain containing 1)
- LSM12 (LSM12 homolog)
- LSM3 (LSM3 homolog, U6 small nuclear RNA and mRNA degradation associated)
- MAP7D3 (MAP7 domain containing 3)
- MEN1 (menin 1)
- NCAPD3 (non-SMC condensin II complex subunit D3)
- NOL4L (nucleolar protein 4 like)
- NOL6 (nucleolar protein 6)
- NONO (non-POU domain containing octamer binding)
- NOP56P1 (NOP56 ribonucleoprotein pseudogene 1)
- NRDC (nardilysin convertase)
- NSMCE3 (NSE3 component of SMC5/6 complex)
- NSUN5 (NOP2/Sun RNA methyltransferase 5)
- NUMB (NUMB endocytic adaptor protein)
- NUP155 (nucleoporin 155)
- NUP88 (nucleoporin 88)
- OIP5 (Opa interacting protein 5)
- ORC2 (origin recognition complex subunit 2)
- PAICS (phosphoribosylaminoimidazole carboxylase and phosphoribosylaminoimidazolesuccinocarboxamide synthase)
- PEBP1 (phosphatidylethanolamine binding protein 1)
- POLR1D (RNA polymerase I and III subunit D)
- PPRC1 (PPARG related coactivator 1)
- PRDM14 (PR/SET domain 14)
- PSMA5 (proteasome 20S subunit alpha 5)
- PSMD2 (proteasome 26S subunit ubiquitin receptor, non-ATPase 2)
- PSPC1 (paraspeckle component 1)
- RBBP8 (RB binding protein 8, endonuclease)
- RBM27 (RNA binding motif protein 27)
- RBM4 (RNA binding motif protein 4)
- RGPD6 (RANBP2 like and GRIP domain containing 6)
- RNF169 (ring finger protein 169)
- RTN3 (reticulon 3)
- SALL4 (spalt like transcription factor 4)
- SAMD1 (sterile alpha motif domain containing 1)
- SCML2 (Scm polycomb group protein like 2)
- SETDB1 (SET domain bifurcated histone lysine methyltransferase 1)
- SIX4 (SIX homeobox 4)
- SMAD2 (SMAD family member 2)
- SMARCD2 (SWI/SNF related BAF chromatin remodeling complex subunit D2)
- SMN2 (survival of motor neuron 2, centromeric)
- SOX15 (SRY-box transcription factor 15)
- SOX2 (SRY-box transcription factor 2)
- SOX3 (SRY-box transcription factor 3)
- SRSF9 (serine and arginine rich splicing factor 9)
- SURF6 (surfeit 6)
- SUZ12 (SUZ12 polycomb repressive complex 2 subunit)
- TACC3 (transforming acidic coiled-coil containing protein 3)
- TERF1 (telomeric repeat binding factor 1)
- TERF2IP (TERF2 interacting protein)
- TFPT (TCF3 fusion partner)
- TOPORS (TOP1 binding arginine/serine rich protein, E3 ubiquitin ligase)
- TRIM71 (tripartite motif containing 71)
- TSHZ3 (teashirt zinc finger homeobox 3)
- USP7 (ubiquitin specific peptidase 7)
- VRTN (vertebrae development associated)
- WTAP (WT1 associated protein)
- WWP2 (WW domain containing E3 ubiquitin protein ligase 2)
- ZNF217 (zinc finger protein 217)
- ZNF326 (zinc finger protein 326)
- ZNF423 (zinc finger protein 423)
- ZNF532 (zinc finger protein 532)
- ZSCAN10 (zinc finger and SCAN domain containing 10)
